cerebral cavernous malformation
Homo sapiens, Rat Genome Database disease ontology annotations

A cerebrovascular disease that is characterized by dilated blood-filled capillaries lacking structural support.

Identifier: DOID:0060669
Synonyms: brain cavernous hemangioma; brain cavernous hemangiomas; CAM; Cavernous Angioma, Central Nervous System; Cavernous Angiomatous Malformation; cavernous angiomatous malformations
Parent terms: is a cavernous hemangioma; is a central nervous system hemangioma; is a cerebrovascular disease; is a Central Nervous System Vascular Malformations
Child terms with annotated genes: Familial Cerebral Cavernous Malformation (8)
Evidence codes: EXP inferred from experiment; IAGP association of genotype and phenotype; IEP expression pattern; ISS sequence or structural similarity

Genes annotated directly (10):
- KDR (kinase insert domain receptor): IEP PMID:11220380
- NOTCH3 (notch receptor 3): IAGP from ClinVar PMID:25741868
- CCM2 (CCM2 scaffold protein): EXP from CTD PMID:18154020; IAGP from ClinVar; IAGP from ClinVar PMID:25741868
- FLT1 (fms related receptor tyrosine kinase 1): IEP PMID:11220380
- PDCD10 (programmed cell death 10): EXP from CTD; IAGP from ClinVar PMID:15543491
- PTEN (phosphatase and tensin homolog): IEP PMID:19061355
- PON1 (paraoxonase 1): susceptibility, IAGP PMID:26122242
- PIK3CA (phosphatidylinositol-4,5-bisphosphate 3-kinase catalytic subunit alpha): IAGP from ClinVar PMID:15016963; IAGP from ClinVar PMID:18829572
- KRIT1 (KRIT1 ankyrin repeat containing): EXP from CTD; IAGP from ClinVar; IAGP from ClinVar PMID:10508515; 19 more | susceptibility, IAGP PMID:15079030
- FGB (fibrinogen beta chain): IAGP from ClinVar PMID:25741868

Further genes annotated to more specific terms (4):
- ACE (angiotensin I converting enzyme)
- CAND2 (cullin associated and neddylation dissociated 2 (putative))
- MAP3K3 (mitogen-activated protein kinase kinase kinase 3)
- PTGIS (prostaglandin I2 synthase)
